Organism: Caenorhabditis elegans
Source: Gene Ontology annotations
Aspect: biological process
Evidence codes: IGI genetic interaction; IMP mutant phenotype

Genes annotated directly (3):
- nmy-1 (Myosin-11): involved in, IGI with nmy-2 PMID:14522875; IMP PMID:14522875
- apr-1 (Adenomatous polyposis coli protein;Adenomatous polyposis coli protein-related protein 1): involved in, IMP PMID:10766743
- nmy-2 (Myosin-11): involved in, IGI with nmy-1 PMID:14522875

GO term: regulation of embryonic cell shape
Any process that modulates the surface configuration of an embryonic cell.
Identifier: GO:0016476
Parent terms: is a regulation of cell shape; is a regulation of embryonic development
